Kinase: SRC (SRC proto-oncogene, non-receptor tyrosine kinase) (part 2 of 2)
Species: Homo sapiens
Database: KEA3, STRING library
Content: functional partners from STRING

Associated proteins, continued:
IRF3, GPN2, MYH6, EPB41L1, PGC, ADCY7, NEO1, EIF4G2, KRAS, DOCK10, CD3G, MMP24, LPA, TNS2, DOK5, GNAQ, MECOM, CBLL2, DRD1, CREBBP, MYL9, ADRA1B, CREB3, GRPR, IGFALS,
SERPINB3, STIM1, KIF3A, H1-0, MBOAT2, PLXND1, DPYSL2, IGDCC3, RIMBP3, GLRX, TM4SF5, INPP4A, ATP7A, DTX2, CD1D, TSPAN10, PCK2, TACSTD2, CHRM5, SACM1L, SULT1E1, PDCD4, GCM2, TIMM22, CREM,
ZNF607, SMAD4, GAB1, MAGI2, RACGAP1, LIMK2, SEMA3C, STOM, TSG101, RAC3, AURKA, PDE4B, BMP8A, CLEC5A, VEGFA, NKX6-2, PI4KA, RAB8A, MAPKAPK2, MRPL16, CALM2, NDUFAB1, TAB2, MBL2, STK11,
ACE, CHGA, HK1, TLN2, SHROOM2, PRKACB, PDE3B, GNRHR, CISH, ATRX, IL2RB, ADAMTS10, TTN, NSD2, GSTA1, MECP2, ATF2, S100B, SHBG, CLK1, ANK1, SH3BP5, HTR1A, TM4SF1, ELAVL2,
GABARAPL1, PGK1, GDF2, KLHL27, MYO5A, FDPS, SIRT5, UBE3B, USP32, SOS1, BRCA1, MMP25, CXCL3, CLDN4, SPEN, VIPR1, ANKS1A, CENPC, NRG1, SOST, CACNA1S, CSN3, PODXL, UBASH3B, KDELR3,
STX2, PBX2, CLEC9A, TLX3, ARID1B, IL36RN, KCNA4, CRH, LMO2, HLA-DQB1, SLC11A1, CCDC88A, PTGDR, SNX33, VCL, GRB14, FGF10, MYBL2, ERC1, GPS2, DBN1, TGFB2, TRIM23, YY1, FBXO5,
CUL3, IER3, THBS4, CBLB, SYK, CTSA, TMEM220, AIP, MYD88, STK4, CDKN3, TSC1, CTDP1, ACAN, FZD4, XIAP, SLC25A21, JAG1, EIF1AD, ADCY10, ZBTB22, DOK6, MUC16, ARHGAP32, GNAS,
GAB4, GRIA2, AKAP17A, CCNG1, MYOG, LOC102724560, CDK3, SIAH2, STAU1, OMG, KDM5B, PLCL2, ERBB2, DYNLL1, CTDSP1, DCT, RIT2, EIF2AK3, LOXL2, MAGI1, LRRK2, CHD7, HLA-B, PIK3R5, TOP1,
ARL5C, LIMA1, SMN2, CCL20, STAM2, RRAD, DYNLT1, CSPG4, UBTF, TICAM1, DLK1, SRF, RNASEL, EPS8L1, RPS6KB1, OXSR1, BCL2L2, BAIAP2L2, RAB42, ISG15, FFAR1, ATP6V1B1, EPS8L3, RAPSN, GOLGA2,
PEF1, PRRT2, PTGIS, HNRNPH2, DPYSL3, SGIP1, UTRN, ABCG1, MPLKIP, PBRM1, CCND2, PTMS, MSN, EIF4EBP2, AKAP13, RIGI, SMOX, AP2M1, PTPN4, SYNE2, KLC1, FGFR4, PRKCI, KIF2C, NOSTRIN,
MRC1, KLF16, CHMP4C, MYO1A, ADAM8, CHRM3, SERPINC1, LOX, TAB1, CHEK1, SLAMF8, PPP5C, TIMP1, STAT1, PTPN1, PLAGL2, GDI1, GRM5, PLXNC1, CFI, FZR1, TCL1B, DIABLO, RPTOR, CD9,
GJB2, PDHX, WWC1, FGF18, PTPRD, A1BG, HDAC10, FER, RASIP1, KLRG1, PINK1, CXCL5, LONRF2, TGFA, PDCD6, PFKM, SLC25A19, WDFY2, KLF2, AP3B1, SMARCA4, PPP2R2A, KIFC3, PPP2R1A, ANKRD54,
KSR1, PDGFRB, RTCB, TWIST2, DEFB103A, CDKN2D, FNDC3A, OLR1, CXCL10, RAB5A, NCOA1, GFER, PI4K2A, ESRRA, NEDD9, MYH10, MPDZ, NKX6-1, PTPN14, CXCL11, STAC3, SFPQ, TFPI2, YWHAH, TLR1,
ADAMTS1, SEMA6C, MAP1LC3A, PLEKHA1, KNG1, RGS2, PRLH, MAPK8, NR3C1, PPRC1, H3-7, AP1B1, LCK, TRAF4, PALS1, MED12, SCARB2, WIPF2, INPP5E, IL4I1, SEPTIN9, IGF2BP2, CPLANE2, IL22, DHX8,
CD247, FMN2, ANXA5, BSN, XCR1, BUB1B, ITPKB, MTA1, TP63, FGF1, BAG3, MAP3K1, ALB, PTPN6, MAPK3, RASL10B, FRAT1, CDKN1A, ADAR, ITGA9, STAT5B, ARHGEF12, SGK2, NCOR1, ABCC2,
CAVIN1, PHB1, HOXA7, GRK7, TAF1L, TWF1, WBP11, UNC5D, CANX, KIF12, TESC, GLRB, TSLIG2, GNB1, HLA-A, UGT2B7, KIFAP3, UBE2N, JAK1, RGS12, UNC119, ULBP1, CD151, SEMA4G, SSH3,
ANKRD11, HTR1B, CD207, LRP1, CD27, CEBPD, LRIT1, LAX1, ARF1, FKBP6, PBX1, AREG, ADRA2B, RAG2, STK38, APAF1, CA2, FGF17, GAK, CAPN9, RARG, WNT6, STK16, ELOC, GRK1,
ARHGAP1, RILPL2, COL4A2, SLC9A2, STK24, PDIK1L, PAX5, SREBF2, BAIAP2, MAPK8IP3, FGF14, RIN1, KL, INHBA, AR, PACSIN2, CALR, LIFR, PLCH2, SHOC2, EGR3, CD2, ALPG, FOXD3, SLC27A4,
ADCY2, MYO7A, RAB1B, LRRC19, CAP1, RAB39B, GDF11, NUAK1, CRB1, RBFOX3, JMY, TFPI, TRIM24, TAGLN, NLRP3, TOM1, ERF, FBXW7, NR2F2, DOCK3, PDK2, NDEL1, NEK2, TIMP2, ALPL,
ACTA2, EGLN1, PAX7, UBE2B, SFRP2, APBA1, CACNA1C, MAP1B, ARL8B, PPP1R13L, ARL5B, RELB, ARG2, STX4, PKP2, PAX8, IGF1, CCN2, PRKCB, ASPG, CCNE2, FAT1, KLF5, ATR, MAP3K14,
IL32, RAB39A, DISC1, KHDRBS3, MAP6, SLK, HSPBP1, FGF20, MMP16, ACTL6B, SLC33A2, SH2B3, VAV1, JAG2, ACSL4, BHLHE41, PTPN3, HDAC4, DVL3, GAPDH, SRCIN1, DSCAML1, INS-IGF2, ZNF189, RNASE3,
PPBP, TRIB1, MYO15A, KCND3, ZNF44, CABS1, A1BG-AS1, PTPRO, POTEE, ARL6, KIF14, USF1, PABPC1, LAMB2, TNFRSF13C, ASTN1, KIR2DL4, CLIP1, ARHGEF1, NRXN2, QKI, UBD, PLG, TJP2, AXIN2,
UBQLN4, APC, IQSEC2, CYLD, CLEC4A, BIRC3, BLCAP, RAP1A, AFF3, IRF5, SBF1, ATM, SHC4, H2BC1, PFKFB3, APEH, APOA1, PCSK9, EFNB1, HACE1, NCK1, MAPK4, NRG4, HLA-DPB1, RNASE1,
CDH1, ADCYAP1, TRPA1, VPS35, RAC1, UBA52, TSSK2, MAFG, PELI3, VDAC1, PLCD4, MAPK15, SF3A2, SLC11A2, PLCG2, BASP1, IFT122, BCL3, TNFAIP1, FCGR2B, ARHGAP26, FGF23, H4C16, RAPGEF3, CLCN6,
MAP4K1, PRKCD, TSSK1B, PRMT1, MRTFA, ABCC8, IL17RD, PPM1K, DNM1L, PAK1, PDZD11, CARM1, SNAP23, SPRY1, SORBS2, SOCS1, NOTCH2, F8, STMN2, CTLA4, PTPRU, JDP2, IGHV4-38-2, NOTCH3, LBP,
CAB39, ITGA5, BMP3, GJA3, RAB11B, CARNS1, MYL1, APH1A, CAMKK2, SLC37A1, GLG1, NKX3-1, E2F1, GRM2, PARK7, GULP1, ITGB6, GBA1, RABGEF1, SHC3, ILK, DDAH2, RHBDL3, ABCC6, RBL1,
CSF3R, NME1-NME2, ADD2, RAB7A, DDX53, LGALS9, PPP1CB, HMGB2, VIL1, TCF15, CALB1, PFN1, P2RX7, ALDH2, PSTPIP1, GAS7, PPM1A, NRAS, PAX2, AGT, G3BP1, UBE2O, TNRC6A, SSTR1, DAB2,
TAF4, ARPC1A, OS9, MAPKAP1, CCL5, TNFRSF25, CERS1, CALCR, ALOX15, NCR3, PDLIM1, RALGDS, SLC32A1, PRDX6, CDH5, IL2RG, PARVA, ELMO3, NTN4, CNOT2, MAP1A, SEC61B, F2RL1, DSP, UNC119B,
GEM, RGS16, DNASE1, CAST, IL21, MEIS1, SCN4A, TRPM3, CTNND1, OLIG2, BMP5, EGFR, ATF7, GDF3, ARK2C, AGTRAP, PTPN5, E2F3, DLC1, KNL1, RASA4, RND3, ZEB2, FGF8, LYVE1,
NQO1, RARA, ACACA, FGF12, SLC4A1, ITGA3, HGFAC, FLT4, SEMA5B, RHOG, CYP1A1, AP5B1, LRP8, GYS2, PPP3R1, CIT, ADCY8, MLLT3, SMAD7, THBS2, PTGER2, MADCAM1, RTN4R, FGF22, GH1,
CNTN2, MAP2K7, HMGB1, LPAR1, PTPN13, ALDH7A1, CLEC1B, MAF, CLK2, AGPAT2, PLEKHG6, RGS9, DPP4, RUNX2, AKT3, CAMK1G, LAMB3, COASY, PRKCH, SEMA4B, PAK4, APOA4, CEBPB, EHBP1L1, PHKA2,
HSPD1, DSG3, PRKN, PARD6A, TNFRSF10B, ANKFY1, PPP1CA, MBTPS1, GSTM4, TLR8, SDHA, IFNG, AFAP1L1, ZBP1, NFKB1, PTGS1, YBX3, NTF4, ACTN4, NCOA3, RASL11B, ANG, TGM5, AGER, AQP4,
NHERF2, GLI3, CTNNB1, CCL3, CLTCL1, EVI2A, CEBPG, SUSD4, ANKRD52, PRDM16, CNN1, UNC5B, CLEC12A, ABLIM3, FMN1, MAPT, SRSF3, IL33, FLOT2, DNAJB1, RAB1A, STK40, SEPTIN5, NOD2, ST8SIA2,
F2RL2, CLEC10A, RPL5, PDE6B, KCNQ5, SHCBP1, EIF4EBP1, MCF2, TBCE, AURKC, RASA2, EEF2K, PTPA, PDGFC, ADAM15, CEACAM20, MMP14, ZNF501, LASP1, CTNNA1, CASP10, CACNB2, PRKAA2, NRG3, ABLIM1,
SMARCB1, ARHGAP17, CORO1C, PPARGC1B, CLDN11, BMAL1, PASK, IBSP, SLC27A1, ANXA2, CALB2, CCR3, NANOG, EPOR, FRZB, HTR2B, WWOX, SERPINB2, EEF1A2, OGG1, MARCKSL1, MYOCD, ZNF618, RPS27, RAN,
FAM107B, LIN7A, MKNK1, ARNT, DOK7, E2F2, IL1RAP, DYRK1A, ARL8A, UBE2V1, FOXO3, WIPF1, H4C5, LGALS3, SASH1, DSG2, VDR, DNM3, NR3C2, POM121, PSEN1, FGR, TFF3, ROBO4, PKP4,
CCL17, CEACAM6, S100A12, SEMA3B, HMMR, DUSP5, USH1C, CD38, CAPN11, DAB2IP, MED15, TAF7, PDLIM2, ICOSLG, TRADD, GMDS, AMY1A, COPG2, SLC12A5, DUSP12, SYN1, CLNK, CEL, GOPC, HDAC6,
PPP2R5C, BBOX1, PLXNA1, CXCL6, LRIT3, IL12RB1, FGD4, SRSF10, IGF2BP1, ACTN1, BUB1, FKBP14, CDH13, IFNAR1, CNKSR3, CLP1, STAT2, BCL10, MIA3, PPP1R9B, CACNA1D, LY9, MAU2, HNRNPA1, RBM14,
BRD1, CDK5, MTDH, CALML5, RB1, RHOA, GJB3, SERPINA4, WT1, BMP2, NEBL, FAM167A, MYOM2, VAMP8, CDK18, UACA, NHERF1, ODC1, TAX1BP1, ITPKC, PHLDA2, GIT2, CXCR2, PDE6G, NFKBIE,
BRMS1, PIAS3, VHL, PDCD1LG2, PIP4K2A, ASAP3, PAG1, PSD, CLIC3, XPO5, FUBP3, PPARG, CRHR2, BCL2L1, EIF4G1, HSPB1, CHMP2A, ADAMTS6, FCGR2A, CAPN5, ARHGEF18, BLK, CLDN2, AGTR1, ADIPOQ,
PIP5K1C, RAD51D, TRA2B, CTSL, IL4R, LPAR2, CXCL16, ZHX2, NHERF4, GRK5, TNFRSF14, TRAK1, RPL6, ASB6, SYNJ1, COL18A1, CNN2, DGCR8, SLC26A5, PRKAB1, ARL4A, TGFBI, ARL1, MYF5, FKBP9,
MAP3K9, IRF1, PARP2, AGK, RSPO1, CD3E, LINGO1, OBSCN, RERG, THOC5, ADAM9, GNA11, PTGER1, CDC25A, SQSTM1, POLDIP2, DUSP26, HCAR2, KIR2DL3, PNPT1, PRDM10, FAM174C, ITGB1BP1, BGN, CEACAM7,
IGF2R, DAB1, HDGF, PPP1R15A, POTEI, GSTM2, CD82, TBKBP1, EGFLAM, IFNGR1, IGBP1, SLC3A2, IGFBP4, PGR, CLINT1, HOXA10, MAPRE2, WNT10B, EPHA4, NDUFV2, LRPAP1, GLS, SRXN1, CTHRC1, FTH1,
CLIC4, FOXA1, GPRIN2, FCGR1BP, SMURF2, FOXC2, RET, AMOTL1, M6PR, GGTLC3, CGN, BSG, MT2A, MAP2K3, AKT1, PTH1R, JUP, RTL10, RHOBTB1, SLC35B2, LEF1, PAIP2, CARD14, F11R, YAP1,
MKKS, FYB1, TNF, GLP1R, AANAT, NFKBIA, OPRM1, GNAI1, EPHA2, HES4, SYP, HOMER1, NKRF, KCNJ3, PTPN7, PTBP1, GRM4, IL10RB, ABCE1, TXNRD1, INPP5K, CTSB, MAPK11, CCL16, CCM2,
VASP, PPP3CC, ASAP1, RHOV, CELSR2, ATG4B, HSPA5, HLA-E, PTS, BNIP3, MED28, ASB16, RRM2, NOX3, PTGER3, PIGP, BMP8B, RHO, ATCAY, ALPI, TYMS, RAB4A, IFIH1, DVL2, PLEKHG5,
WNT9B, CORIN, HAS2, PPM1F, TSPAN6, ZNF436, CD8B, AHSA1, INHA, FBXL19, AKAP1, TNFRSF11B, CDK5R1, RBP1, CAVIN2, VIP, AKAP6, RANBP2, OXT, DUSP15, MGAT5, NCAN, FHL2, NRXN3, UBR5,
CD46, RHOF, MED1, RNF7, HDAC5, ARAP2, MTM1, RHPN1, KIF5B, THRB, NR1I3, NPEPPS, CFB, AMY2A, CSF3, COL1A2, ADRA2A, SMAD2, UBE2Z, MAP4K4, ARRDC2, FLNB, TNNT1, SEC61A1, ETV6,
SFRP1, PSMD5, FUT4, SMTN, PIKFYVE, LBR, TNFRSF19, DAPK3, DOCK5, KMT2B, SLC6A4, RAD51C, KCNA5, PVALB, SUMO2, GRIN2D, SH3TC2, NCOA6, TNFRSF10D, SAMD5, CXADR, ARHGEF9, MGMT, VAMP3, GPX1,
WNT3A, FARP2, CCR9, LIN9, UBE2E2, BAD, GATA3, NOX5, HSPE1, IMMT, ADGB, ACBD7, SSTR4, ATG7, BCKDHA, LGALS1, SCO1, METAP1D, GPC4, TJP1, GABRR3, CHRNA4, RHD, KCNQ2, SLC6A3,
IQGAP2, DCC, RASD1, GNA13, SUB1, MAPK12, PRMT6, MVP, TOP2A, CTTNBP2, DDT, EPB41, EMCN, LCOR, PTPRS, NKX2-5, MOV10, DIAPH3, CDK20, DYRK1B, HSPG2, PTPN12, TREM2, PDIA3, MT-ND2,
STAMBP, DERL2, PLEKHG4, EYS, REL, SERPINA1, PKLR, NLGN1, SLC2A4RG, SLC2A2, NSF, ARPC4, IL1A, DEK, RAD51, HINT1, EFNA1, GIMAP8, AGRP, H4C6, ITPR3, MEGF10, RRAS2, CCK, CLTC,
TBX5, GPI, RAVER1, PLS3, LPL, TGM1, CXCL8, ELAVL3, LIMS1, PTPN2, GRB10, HTR7, CCDC170, GART, IL16, DLL4, FCER1G, GNAO1, MLLT1, AGFG1, CAMLG, CRKL, ADAM28, EDNRA, KALRN,
IL17F, PDZK1, PARD6B, NDUFA1, SSH2, EMP1, PDLIM7, CALM3, AKR1B1, IGFBP5, PTP4A2, LAMC1, FOXO1, MPP7, COL4A1, WNT4, PIK3C2G, TRAF7, IGFBP1, RUNX3, ANKRD44, CABIN1, MYO1E, CDC25B, HAND2,
DBNL, PRF1, RIMBP2, TIAM2, LIG4, ITGA6, RAP2A, MUC5AC, ATP1A3, CAMK1, LTF, MT-CYB, TAOK3, SUGCT, H3-3A, C4BPA, CELF2, TP53BP1, MAPK6, UBE2R2, MINK1, DDX17, XRN1, CXCL9, SH2D5,
TSSK3, VDAC3, PKD2, HCCS, GJB1, DOK3, CD74, BRAF, CXCR5, DSCAM, ARC, TBL1X, KIDINS220, RPL13A, PLXNB1, GSR, F2, DAPK1, MALL, CUL9, MAST1, RAF1, GUK1, MACF1, GTF2I,
LSM5, TAF7L, PRKACA, SNRPA, IL5RA, TNFRSF11A, SORT1, DUSP10, PLD1, HMCN1, KLRC2, TGOLN2, CSNK2A2, UQCC1, KCNH1, CASP8AP2, MSX2, FKBP2, GRM1, CNTN5, ITGB3, CXCR1, APEX1, BCL6, AFAP1,
ADRB3, TCF7, PDP2, ZDHHC6, IRF7, FZD2, MIB1, WNT16, YWHAQ, BMP1, XPO1, AIRE, HLA-DPA1, UBE2S, PTTG1, SIRT7, PRKX, IRF9, PPP1R13B, TFE3, S1PR3, PLSCR1, PGGT1B, BSCL2, DSG1,
BACE1, HSP90B1, PTPRQ, RAPGEF4, CCN1, DNM1, KCNF1, EXOC4, PKD1, IGHV3-43D, CHEK2, RAC2, NOX4, JUNB, HPCA, GSTA5, UGT1A1, ENO1, LMNB2, FYN, LCT, FKBP1B, MAP4, CETN1, THBD,
IRF4, TRIP6, ZMYM3, HBB, CLIP4, CORT, ACADVL, IL17A, SIRPB1, TSPAN9, AVP, CAPN14, ITGA10, EMD, OAT, CASP2, CDC5L, NTF3, IL36A, GYS1, NBR1, MICB, HMGA2, ENAH, MYOD1,
CUL5, IPMK, CCNB2, IRF6, ALG11, TYRO3, NDFIP2, SERPINE2, UROD, MEN1, P4HB, NF2, RIN3, ITGAL, PLD2, PKN2, PLCD3, FLT3, IL23R, ACAP1, RARS1, ADORA3, ARHGEF11, PSMB9, SLIT3,
OCLN, MAL2, JAK2, ABLIM2, INPPL1, SETDB1, IGF1R, STK38L, HNRNPF, SYNGR2, CCL21, CHKB, CELF1, ERBB4, CHD1, CLIC2, IRS4, RAB27B, TLR6, TOP3A, PAEP, CD248, BCAR3, SHANK2, RASL10A,
BRCA2, FASN, SPATA13, GDF7, MAP2K4, CD55, PACSIN1, GRIN2A, BAZ2B, TMOD4, MYH9, HDAC11, CAT, CCND3, LDB3, MEF2B, P2RY6, SLC25A16, SPG7, RHOC, TMPRSS2, H3-5, NEDD4, ATP1A4, LLGL2,
RSU1, ZDHHC5, ARHGEF28, AP2A2, ALG1L2, DOCK1, SDF4, PLCE1, PEX13, ARL14, CYTH1, BCLAF1, KIF23, CD80, ID2, L1CAM, NACC1, CBLL1, SRSF5, PEX5, DCN, TRIM25, SLC2A3, IL36B, CRHR1,
CDC20, TRRAP, HAP1, SYNGR3, ARFGAP1, UBE2K, CCNA1, DLG1, CD244, CASP7, CD200, MAP3K6, EP300, ELF4, SCARB1, MAST2, NPHS1, NPW, SH3RF1, TRPM6, FGFR2, ABCC1, GRIA1, SLC12A2, DHX57,
HPRT1, PAPLN, SDCBP, SEMA4D, WNT5A, P2RY1, FIP1L1, CCNT2, GNAZ, SNAI2, IDH1, PTPN9, DAPP1, RXRA, BANF1, ZDHHC3, FGF9, NLGN3, NFKBIZ, LIMK1, CYFIP2, WBP2, LIG3, YARS1, TLN1,
E2F7, PPME1, UGT2B17, HPGDS, ETV5, GJA8, NRP2, CSNK1D, OGA, HCST, RPS27A, CBFB, TLR10, HEG1, THBS1, TCHP, TGFBR1, HEY1, ADORA2B, RPS3A, G6PD, SACS, EPHA5, UBC, NUMB,
MPP3, IL6ST, C8A, GSTM5, MARVELD2, CCNH, F12, CABYR, MAPK1, LMNB1, LIMD2, FBXO7, TRIM21, CMKLR2, EPN1, TRNAU1AP, CA9, MT4, FCGR1A, POSTN, CDKN1B, TIA1, DIAPH1, CAV3, PVR,
GATA1, REN, SART3, EIF3A, DCSTAMP, ANGPT1, DUSP6, KDM4A, EFNB2, DMD, COMT, PCDHGC3, PF4, ARL3, AMOTL2, KLRC3, PTGES3, ARHGEF15, CD79A, TSKU, FKBP15, PLA2G2A, SIGLEC7, KIF1C, SYNJ2,
CSNK2A1, SP7, PDGFRA, MYC, CFTR, SEPTIN6, MARK2, BIN2, MUC4, TATDN3, ZNF777, GJD3, UTS2, ADAM10, AXIN1, CTSG, EEF1A1, ZBTB7B, PXN, VAPA, GNG2, SIRT3, CUL7, PHLPP2, SH3RF2,
MAPK8IP2, BMERB1, ZFP36, CDKN2A, EVPL, GIPC1, PTAFR, LAMP1, TRPC1, TRH, ADCY9, PLCZ1, EOMES, ARL4C, CDC25C, BNIP3L, GNPNAT1, MSH6, KCNU1, LEPR, U2AF2, CIB1, IL2, ATF6, WSB1,
SERPINB5, TACC3, ACTR3B, CHL1, MBP, PNCK, OPRK1, APC2, TBC1D4, SMAD3, NIM1K, CYP19A1, BCL2, CAMK2B, PMAIP1, BMX, CMA1, WNT5B, PTPRT, ARHGEF2, CEACAM4, MYH2, HGF, SNAP91, RUNX1,
CLEC4E, CHAT, DSC1, RNF41, DDX4, NECTIN3, ARHGDIG, LPP, PIM1, H4C14, STAP1, FKBP1C, ANGPTL4, E2F6, KLRC1, TNFRSF10A, GSTM1, RASL12, DUSP22, PPP6C, CD84, ULBP3, LRRC59, CCL4, DNAJC27,
CYBB, SPICE1, MRAP, RGS1, BYSL, BRD4, CC2D1A, COL2A1, PDIA2, CLPB, PRKD1, KLRF1, GORASP1, NMBR, MYL10, SOX9, SH3PXD2B, DUSP9, POMC, GRID2IP, PDZD7, CCL19, ABCG2, SF3B6, PDZD4,
CALCOCO2, IGFBP2, DACT1, TLR2, PICK1, FMNL1, ANKH, TFG, GGT1, SRGAP3, COPS5, RGN, FHIT, MTRNR2L5, ARAF, OSMR, CAPRIN1, IGF2, AKAP9, CSNK2A3, TKT, KHDRBS1, ASAP2, TNFRSF13B, AMY1C,
ACTL6A, PTCRA, FCHO1, CDCA8, MYH14, MAPK10, MLLT6, KLF10, LRP6, MMP1, ARRB1, CLIC1, CLIC5, DECR1, IHH, HPS3, STARD8, ROS1, RGS3, GPHN, WDTC1, NOS1, PDYN, ATP2B4, RAD51B,
NDC80, HDAC1, ING1, CYP1B1, CLIC6, SH3BP2, TP53BP2, TRPC6, SRSF2, PPP2R5E, DDX3X, ATP8B1, GDF5, VAV3, INPP5J, ARHGEF7, ROBO1, KRT5, HRAS, NF1, PPL, PTPN23, FOXP1, KLK3, E2F5,
GOLGB1, AURKB, ACTN3, APBA2, PITPNM3, SKAP1, PHKG1, NLGN2, TMEM185A, FGD1, EBF1, ADCY4, C3, VIPR2, NME8, ANKRD46, METAP1, ADCY1, KHDRBS2, LAT2, STYX, SLA, CAPN2, SCN10A, TMTC1,
SDC1, CCT4, PELP1, MMP17, PEX6, HP, FZD10, KAT2A, GJA1, SKP1, CDK2, CHD4, MCM6, CAPN15, PLCL1, GRP, TRIP10, TRIO, UCP3, PTP4A3, HBZ, CRK, SDC4, SPP1, AGTR2,
TPT1, HTT, ETNK2, MYCL, ATG16L1, H2AX, STK26, C1QBP, GGN, NFKB2, NRG2, RBM8A, NRIP1, ELAVL4, RTN4, MMP2, ANXA1, SST, FKBP3, GIT1, CACNA1B, ARAP3, ITGA7, WEE1, MYLK3,
SH2D1A, HDAC2, GNAI2, RPS6KB2, PLCH1, SMPD3, ULK3, FLNC, CASP3, AZI2, ITGAE, CNTRL, ADORA2A, AMFR, POTEF, SAG, JUN, KLF6, MICAL1, LINS1, DHFR, IVL, RAB2A, RALGAPB, HAUS3,
ESR2, AGAP2, CYCS, RAP1GDS1, RASL11A, CDC37, JARID2, P2RX1, NPHP1, FZD1, ENO2, ALCAM, ICAM1, PROM1, LMNA, CASP1, SENP1, GAP43, EPHB4, GAD2, CSF1R, CTBP1, UBE2G1, INHBE, ARRB2,
BIN1, MMP10, TNC, ACTA1, DUSP2, GPBAR1, BCAS1, ATG9A, SEMA3D, RAB13, DAG1, EIF4A2, SEMA3F, OXTR, GMPS, RAB27A, VAV2, PDLIM3, ANK3, NXF1, PRDM1, PPM1D, NDUFB10, NCSTN, ERRFI1,
CCN3, OPRL1, CLDN5, SLC2A14, HSPA9, LCP2, EGF, RBBP7, DHX9, SELE, DIAPH2, RHOH, CLASRP, HNRNPH1, MAX, RGS13, SLC2A5, FOXG1, MEPE, ITSN1, LILRB1, BTG2, CORO7, DKC1, UBE2W,
TET2, NRP1, EPRS1, CASP8, HSPB2, WASF2, SSH1, ARID1A, ARHGAP33, WNT2B, BMP10, SH3GL2, MPO, INF2, PSMC6, TXNL4A, JAM2, TLR9, E2F8, LNX1, BLTP2, KDM5A, PHF20, PRKACG, PLCD1,
NFASC, ACLY, SOCS6, PARP1, FOXL2, RIMBP3C, MGAM, MEF2C, DRD4, PGRMC2, SEMA6A, PRRG4, NFIB, SETD1A, FGF19, AHR, ARHGDIB, RERGL, RASAL1, TACR1, CDK17, PRKCE, ESS2, EWSR1, MRAS,
CD4, SYT1, TMEM47, HDAC8, NISCH, DERA, PPM1B, MELK, PADI4, ITGB4, NFE2L1, GRIK2, HDAC3, ARL15, XDH, SLC39A1, FOSB, SPRED2, SFRP5, RBFOX1, FMNL3, TRAF2, POLR1C, TSLP, MYCBP2,
EIF4A1, PBK, RAB5B, HUWE1, SLC17A7, RGS6, ITGB2, FLT1, CTBP2, MAP2K6, ID4, GNB2, CCR5, LILRB3, MAML2, KCNC1, TIMP3, CENPE, STX17, TMPRSS15, CEACAM5, SSTR5, DLGAP1, CYP2B6, GJA5,
SPTBN2, NTRK1, UBE2D1, ABI3, IL11, PSKH1, BMPR2, TBXA2R, EFNA3, SLIT2, CAMK2G, IRS1, MC4R, CDC34, HOXD3, RPSA, SLC7A1, NPS, FKBP11, GRIN2C, GRK6, SMARCE1, FGFR1, HSPA8, ARHGEF5,
SAMSN1, CYB5R3, DPP7, RAB35, LAIR1, PPP2R5D, AHI1, TPCN1, KCTD3, FGG, CKAP5, BCL2L10, TRAF5, GNA12, REST, PRR16, PLEKHA7, GRAP, BIRC7, CLEC12B, BMP6
